# pontocerebellar hypoplasia type 5

Organism: Homo sapiens
Source: GenCC gene-disease validity submissions

Genes (1):
- TSEN54 (tRNA splicing endonuclease subunit 54): strong (autosomal recessive, Labcorp Genetics (formerly Invitae)) PMID:17641900 PMID:18711368

Identifier: MONDO:0012438
